Set: kidney morphogenesis
Species: Homo sapiens
Database: Harmonizome dataset GO Biological Process Annotations
Description: Morphogenesis of a kidney. A kidney is an organ that filters the blood and excretes the end products of body metabolism in the form of urine. (Gene Ontology, GO_0060993)
Link: http://amigo.geneontology.org/amigo/term/GO:0060993
Set type: biological process
Association: gene-biological process associations from curated gene annotations
Measurement: association by literature curation

Genes (12):
- FGF10 (fibroblast growth factor 10)
- FRAS1 (Fraser extracellular matrix complex subunit 1)
- GCNT1 (glucosaminyl (N-acetyl) transferase 1)
- GCNT3 (glucosaminyl (N-acetyl) transferase 3, mucin type)
- GCNT4 (glucosaminyl (N-acetyl) transferase 4)
- NPHP3 (nephrocystin 3)
- PRKX (protein kinase cAMP-dependent X-linked catalytic subunit)
- SOX4 (SRY-box transcription factor 4)
- TSHZ3 (teashirt zinc finger homeobox 3)
- VANGL2 (VANGL planar cell polarity protein 2)
- WNT7B (Wnt family member 7B)
- WWTR1 (WW domain containing transcription regulator 1)
